Organism: Drosophila melanogaster
Source: Alliance of Genome Resources disease annotations
Evidence codes: IEA electronic annotation

Associated genes (4):
- Hex-A (Hexokinase A): implicated via orthology, IEA based on HKDC1 (Hsa)
- Hex-C (Hexokinase C): implicated via orthology, IEA based on HKDC1 (Hsa)
- Hex-t1 (Hexokinase testis 1): implicated via orthology, IEA based on HKDC1 (Hsa)
- Hex-t2 (Hexokinase testis 2): implicated via orthology, IEA based on HKDC1 (Hsa)

Disease: retinitis pigmentosa 92
A retinitis pigmentosa characterized by relatively mild disease, with onset of night blindness and vision loss in the third to sixth decades of life that has material basis in homozygous mutation in the HKDC1 gene on chromosome 10q22.
Identifier: DOID:0061107
Synonyms: RP92
Parent terms: is a autosomal recessive disease; is a retinitis pigmentosa
